Organism: Homo sapiens
Source: ChEA3 tissue library, adipose
Content: genes co-expressed with the factor in samples of this tissue

Co-expressed genes (300):
DNAJB14, CUL5, ZNF354C, KRR1, ZNF12, SNRNP48, ZBTB33, ZNF84, ZNF24, ZNF615, CGGBP1, ATF2, METTL14, JRKL, ZNF770, UFL1, PAXBP1, CCDC39, MYNN, MFSD8, ZNF181, ZBTB6, TRMT13, DCUN1D4, CMTR2,
TTC33, LIG4, FAR1, FPGT, ETAA1, RASA2, RNF170, EXOC5, G2E3, BNIP2, ARL5A, CEP120, SEPSECS, FAM149B1, ATP6V1C1, HCFC2, PRPF40A, CASD1, CPNE3, ZBTB11, CCNT2, LRRC40, DCAF17, ELMOD2, SMARCAD1,
ZBTB41, SENP6, TMX3, OTUD6B, FHIP2A, RBAK, ITCH, CEP57, TMEM161B, MAP3K7, PGGT1B, CDC40, ZBTB26, BTAF1, RYK, MIER3, KLHL28, OXR1, FBXL3, GABPA, TRIM23, ZNF441, APPL1, BMI1, ZDHHC17,
ZMYM1, ZRANB2, SOCS4, CEP44, TLCD4-RWDD3, PNRC2, C2orf69, ZNF449, ARHGAP12, RAB33B, ZNF501, C11orf58, SREK1IP1, FBXO3, SACM1L, APPBP2, THUMPD1, TRMT1L, TBK1, ZBTB44, DPY19L4, SMAD5, SNX14, RP11-488L18.4, ZNF680,
TTC14, FAM8A1, CBR4, SPTLC1, RECQL, ARB2A, PTAR1, TIA1, PEX1, TBC1D23, SPOPL, ABHD13, ODR4, NUP54, ZNF197, PCMTD1, AFTPH, THAP12, RAB18, UTP23, STAM2, KATNBL1, ANKRD49, ANKIB1, BIRC2,
CEPT1, WASHC4, ZNF25, ZNF146, BCLAF1, NAA30, ATAD1, SF3B1, PRKAR1A, ZNF230, CHIC1, TUBE1, LMBRD2, TSNAX, ANKRA2, CPSF6, TMEM168, PPP4R2, SDAD1, CHUK, TM9SF3, ATE1, URI1, USP12, AP1AR,
KRIT1, MBTD1, GORAB, ANGEL2, ZDHHC21, AGTPBP1, RNF139, PRP4K, FOXN2, PDIK1L, FYTTD1, DHX40, ZNF350, ZNF75D, MAPK8, PWWP2A, CLIP4, GPBP1, RELCH, NR2C1, MAP3K2, GOPC, SPIN3, SASS6, BBS10,
PPWD1, ETNK1, NUDT12, PPIL4, PDCD6IP, VEZT, USPL1, PMS1, ALG10B, RNASEL, RNF146, ZNF304, TBL1XR1, ZNF420, TMEM260, MOSMO, SLU7, APH1B, SLC25A36, TSLIG2, FBXO38, NAPEPLD, ATG4C, NAA16, SLC25A40,
LTN1, TASOR, RNF138, WDR5B, ORMDL1, SMC5, PJA2, RBM26, PRKACB, AGPS, NUDT21, CYLD, RAD17, ZBED5, SHLD2, TRMT5, TFAM, AP5M1, PCGF5, CDC27, ZNF736, ZNF10, RB1CC1, ZNF614, PRKAA1,
ZC3H11A, ZNF140, NAB1, MTREX, POLR2M, SAXO6, FCHO2, ASB7, UFM1, FAM20B, XPO1, ZNF224, HMGN4, USP47, ZMYM5, TBC1D12, SLC35A3, HSF2, TDP2, RIOK3, UBE2Q2, EFCAB7, MATR3, ANAPC4, DPP8,
PKN2, ZFR, ZMYND11, PLEKHF2, MOB1A, PDS5A, USP1, ZNF107, PPP1CB, CUL4A, SUZ12, ZNF540, KLHL20, IPMK, UBXN4, PUS10, MIS12, SLC35A5, DNAJC27, SPIN1, ZFAND1, VCPKMT, TMEM106B, CCSAP, TRAPPC6B,
RCBTB1, GXYLT1, ZNF92, BLZF1, RMP64, MIS18BP1, ZNF33A, PCNP, NBN, SKAP2, DCP2, VPS4B, OSTCP1, IQCB1, ABCD3, CREBZF, RLIG1, PRKD3, TAF9B, AZI2, ZMYM6, RBM45, ACTR6, LAMTOR3, CRBN

Transcription factor: ZBTB1 (zinc finger and BTB domain containing 1)
